Disease: primary autosomal recessive microcephaly 19
Species: Drosophila melanogaster
Database: Alliance of Genome Resources disease annotations
Description: A primary autosomal recessive microcephaly that has material basis in homozygous or compound heterozygous mutation in the COPB2 gene on chromosome 3q23.
Identifier: DOID:0070281
Synonyms: MCPH19
Parent terms: is a autosomal recessive primary microcephaly
Evidence codes: IEA electronic annotation

Associated genes (1):
- beta'COP (Coat Protein (coatomer) beta'): implicated via orthology, IEA based on COPB2 (Hsa)
